Transcription factor: ETV2 (ETS variant transcription factor 2)
Species: Homo sapiens
Database: ChEA3 tissue library, lymphatic
Content: genes co-expressed with the factor in samples of this tissue

Co-expressed genes (300):
RPL7P21, YWHAZP3, MRPS12, C19orf44, CTD-2319I12.10, SRP68, FASTKD4, EFCAB10, RP1-232L22__B.1, SHLD2P1, B9D1, FTH1P3, DPP9, PROCA1, AC024592.12, NUDT17, VPS25, RP11-510I21.1, ZNF736P8Y, SLC25A6P6, PTGES3P3, TRAF6P1, RP11-215G15.4, AC020983.5, XXBAC-BPG248L24.12,
AP000721.4, XXBAC-B562F10.12, IGHV3OR16-12, RP11-51L5.7, RP5-935K16.2, PABPC1P10, IGHV3-52, CNN3P1, RPS7P14, HNRNPA1P12, CXorf58, NCAPD2P1, RP4-791C19.1, RP11-466F5.9, RP11-314A15.2, RP3-514P16.1, U91328.2, RP11-428G5.4, AC016716.1, PMS2P11, RNF5P1, CTD-2192J16.24, RP11-435F17.1, AC007041.2, SLC25A41,
FTH1P20, RP1-303A1.1, AC012066.1, CH507-42P11.1, DMRTC1, DDX10P2, MAGED4, NRADDP, RP11-347H15.2, NBPF17P, ATP5MK, TMPRSS12, RP5-994D16.12, UFSP1, TM2D1, AC019070.1, INTS5, HSFX1, MBOAT4, UBE2L5, CTB-134H23.2, ABHD5, PCARE, JPH4, FBXW4P1,
AC008268.2, CDC20P1, EIF2S3B, CHRNE, RPL12P8, PRND, RPS11P5, CDNF, RP11-791G16.2, EEF1A1P5, NIF3L1, BCL7B, SETP5, ASZ1, GAPDHP1, RPS10P3, RP11-526A4.1, C2orf42, RP4-539M6.19, RP5-877J2.1, CTNND2, IGHV4-61, CTB-52I2.4, RP11-729L2.2, RPS11P6,
RP11-80H18.3, GAPDHP68, EXD1, HES7, ZNF101P2, SERBP1P5, AC018755.16, MSNP1, RP11-680E19.1, TXNDC16, TLR8, SPP2, PABPC1P4, KCNJ5-AS1, CIMAP1A, PRMT3, FTH1P10, C12orf57, ARMC3, GOLGA8S, SFT2D3, FAM27E3, CTD-2651B20.5, RP5-994D16.11, DMRTC1B,
AMIGO3, NPM1P14, RP11-210K20.6, MS4A6A, RP11-1348G14.1, PIPSL, C1orf74, TAS2R64P, BORCS6, STMND1, BNIP3P1, IGHV3-72, CTC1, NRL, RARB, GRAMD4P3, NDUFS7, THAP1, RPL21P122, AP3B2, IGHV4-28, KRT42P, GALK2, TBC1D12, MIGA1,
DNAAF6, RP11-231C18.3, KCNJ14, ADCY3, LRRC4, NRG2, FOXRED2, CCDC38, SCAND3, RACK1, RP11-701H24.9, JKAMP, GPATCH1, DKC1, RNF39, DZANK1, MORN3, RMND5B, RBMX, ISM1, MTCO3P22, NLRP12, IL5RA, LURAP1, FOXH1,
CSKMT, TSHZ3, SIAE, NPR2, CDC5L, FCHO2, RP11-340I6.6, PDK3, RP5-1028K7.3, EXTL1, CA14, HMGN2P15, LRRC3, NOP56, NR2C2, AC007040.11, CCDC162P, AAK1, SPATA20P1, FCGR2A, SIRT6, TRO, IGHV3-74, IGHV4-59, RP11-47G11.2,
NOTO, MEPCE, C1orf216, RHCE, COX7C, SCUBE2, FAM209A, RP11-134E15.2, ZNF324, PHB2, WBP1L, LOXL3, RP11-196G11.1, IGHV3-23, CCDC81, EXTL3, FABP5P11, FTH1P11, RP11-261C10.8, RP11-536C10.12, ZFYVE9P1, UNC93B3, RP11-326E7.1, KRT8P31, CBX3P1,
TCEAL6, TBC1D3JP, RP13-383K5.4, RP5-828K20.1, FUNDC1, RP11-397G5.2, YIPF6, RP11-540D14.8, CTC-329H14.1, MPRIPP1, ACP2, RP11-46A10.6, NPR3, OR14K1, HK2P1, CBX3P9, RPL13AP25, CTD-2561J22.3, CTD-2583A14.10, RPL26P19, PUDPP2, CRIPTOP5, RP11-472B18.1, ATP8B5P, TMEM107,
PPP1R42, EFL1P1, PDF, VDAC1P4, MEMO1P1, DNAAF8, THRAP3P1, IGHV1OR15-3, ZNF564, FTH1P12, AC068522.4, NAP1L1P2, FAM110B, HIGD1A, RP11-117N2.2, RPL36AP48, RP11-463D19.2, POLR2CP1, RANBP1, RP11-100N21.1, CTBP2P8, NPM1P39, RPL23A, STMN1P1, IL6STP1,
GPR88, C19orf48P, PDILT, TTC23L, RP11-329A14.1, BUD13P1, SLC22A23, RP11-618P17.4, FGF22, CYP2W1, NAAA, PIH1D2, PRRG2, SPATA24, RP11-228M15.1, GNL3, GNPTAB, KCTD19, FAM86B1, CTD-2554C21.1, MS4A6E, ACSBG2, TAF1D, PRR29, CCAR1
